# mature neutrophil

Organism: Danio rerio
Source: ZFIN single-gene phenotypes, by affected structure or process
Aspect: zebrafish anatomy

A fully differentiated neutrophil, a granular leukocyte having a nucleus with three to five lobes connected by slender threads of chromatin, and cytoplasm containing fine inconspicuous granules and stainable by neutral dyes.

Genes whose perturbation gives this phenotype (50):
- csf3r (colony stimulating factor 3 receptor): (increased amount) csf3r<mdu26/+> ZDB-PUB-230128-1; (increased amount) csf3r<mdu26/mdu26> ZDB-PUB-230128-1; (increased amount) csf3r<mdu27/mdu27> ZDB-PUB-230128-1
- gfi1aa (growth factor independent 1A transcription repressor a): (decreased amount) gfi1aa<szy5/szy5>; i114Tg/i114Tg ZDB-PUB-210811-9
- irf2bp2b (interferon regulatory factor 2 binding protein 2b): (decreased distribution) irf2bp2b<zf3145/zf3145> ZDB-PUB-190528-1
- prst: (increased amount) prst<t31391> (TU) ZDB-PUB-060606-1
- runx1 (RUNX family transcription factor 1): (decreased amount) runx1<hg1/hg1> ZDB-PUB-161025-44
- saa (serum amyloid A): (decreased amount) saa<rdu60/rdu60> ZDB-PUB-190308-22
- unm_t30982: (decreased amount) unm_t30982<t30982> (TU) ZDB-PUB-060606-1
- unm_t30983: (decreased amount) unm_t30983<t30983> (TU) ZDB-PUB-060606-1
- unm_t30985: (spatial pattern) unm_t30985<t30985> (TU) ZDB-PUB-060606-1
- unm_t30986: (increased amount) unm_t30986<t30986> (TU) ZDB-PUB-060606-1
- unm_t31046: (decreased amount) unm_t31046<t31046> (TU) ZDB-PUB-060606-1
- unm_t31047: (decreased amount) unm_t31047<t31047> (TU) ZDB-PUB-060606-1
- unm_t31048: (absent) unm_t31048<t31048> (TU) ZDB-PUB-060606-1
- unm_t31049: (absent) unm_t31049<t31049> (TU) ZDB-PUB-060606-1
- unm_t31051: (decreased amount) unm_t31051<t31051> (TU) ZDB-PUB-060606-1
- unm_t31102: (absent) unm_t31102<t31102> (TU) ZDB-PUB-060606-1
- unm_t31104: (decreased amount) unm_t31104<t31104> (TU) ZDB-PUB-060606-1
- unm_t31105: (absent) unm_t31105<t31105> (TU) ZDB-PUB-060606-1
- unm_t31106: (absent) unm_t31106<t31106> (TU) ZDB-PUB-060606-1
- unm_t31107: (decreased amount) unm_t31107<t31107> (TU) ZDB-PUB-060606-1
- unm_t31138: (absent) unm_t31138<t31138> (TU) ZDB-PUB-060606-1
- unm_t31139: (decreased amount) unm_t31139<t31139> (TU) ZDB-PUB-060606-1
- unm_t31140: (absent) unm_t31140<t31140> (TU) ZDB-PUB-060606-1
- unm_t31141: (decreased amount) unm_t31141<t31141> (TU) ZDB-PUB-060606-1
- unm_t31213: (increased amount) unm_t31213<t31213> (TU) ZDB-PUB-060606-1
- unm_t31214: (increased amount) unm_t31214<t31214> (TU) ZDB-PUB-060606-1
- unm_t31215: (increased amount) unm_t31215<t31215> (TU) ZDB-PUB-060606-1
- unm_t31216: (increased amount) unm_t31216<t31216> (TU) ZDB-PUB-060606-1
- unm_t31242: (increased amount) unm_t31242<t31242> (TU) ZDB-PUB-060606-1
- unm_t31301: (increased amount) unm_t31301<t31301> (TU) ZDB-PUB-060606-1
- unm_t31302: (increased amount) unm_t31302<t31302> (TU) ZDB-PUB-060606-1
- unm_t31303: (increased amount) unm_t31303<t31303> (TU) ZDB-PUB-060606-1
- unm_t31310: (increased amount) unm_t31310<t31310> (TU) ZDB-PUB-060606-1
- unm_t31311: (increased amount) unm_t31311<t31311> (TU) ZDB-PUB-060606-1
- unm_t31312: (increased amount) unm_t31312<t31312> (TU) ZDB-PUB-060606-1
- unm_t31352: (increased amount) unm_t31352<t31352> (TU) ZDB-PUB-060606-1
- unm_t31386: (increased amount) unm_t31386<t31386> (TU) ZDB-PUB-060606-1
- unm_t31387: (increased amount) unm_t31387<t31387> (TU) ZDB-PUB-060606-1
- unm_t31388: (increased amount) unm_t31388<t31388> (TU) ZDB-PUB-060606-1
- unm_t31389: (increased amount) unm_t31389<t31389> (TU) ZDB-PUB-060606-1
- unm_t31390: (increased amount) unm_t31390<t31390> (TU) ZDB-PUB-060606-1
- unm_t31392: (increased amount) unm_t31392<t31392> (TU) ZDB-PUB-060606-1
- unm_t31421: (increased amount) unm_t31421<t31421> (TU) ZDB-PUB-060606-1
- unm_t31422: (increased amount) unm_t31422<t31422> (TU) ZDB-PUB-060606-1
- unm_t31423: (increased amount) unm_t31423<t31423> (TU) ZDB-PUB-060606-1
- unm_t31453: (increased amount) unm_t31453<t31453> (TU) ZDB-PUB-060606-1
- unm_t31503: (increased amount) unm_t31503<t31503> (TU) ZDB-PUB-060606-1
- unm_t31504: (increased amount) unm_t31504<t31504> (TU) ZDB-PUB-060606-1
- unm_t31505: (increased amount) unm_t31505<t31505> (TU) ZDB-PUB-060606-1
- wdr1 (WD repeat domain 1): (absent) wdr1<t31103> (TU) ZDB-PUB-060606-1

Identifier: ZFA:0009049
Synonyms: mature neutrocyte; mature neutrophil leucocyte; mature neutrophil leukocyte; mature neutrophilic leucocyte; mature neutrophilic leukocyte; PMN
Parent terms: is a neutrophil
